Organism: Mus musculus
Source: Alliance of Genome Resources curated wild-type expression
Aspect: anatomical structure

Genes expressed here (1):
- Serpina5 (serine (or cysteine) peptidase inhibitor, clade A, member 5): (TS22, RNA in situ) PMID:20229239

Structure: anal canal caudal part epithelium
Identifier: EMAPA:18263
Parent terms: part of anal canal caudal part; part of anal canal epithelium; part of anal canal caudal part mucosa
